Gene list: SRB4
Species: Saccharomyces cerevisiae
Database: YeastEnrichr library PPI Hubs BioGRID 2018
Set type: interaction partners of the named gene

Genes (85):
AHC2, ARC15, ARC18, ARC19, ARC35, ARC40, ARP2, ARP3, ARP7, ARP9, CAF40, CCR4, clpB, CRN1, CSE2, DHH1, ERG20, GAL11, GAL4, GCN4, GCN5, MED1, MED11, MED2, MED4,
MED6, MED7, MED8, MOT1, NAB2, NUT1, NUT2, PGD1, RAD2, RCK1, RGR1, RNA15, RNQ1, ROX3, RPB10, RPB11, RPB2, RPB3, RPB4, RPB5, RPB7, RPB8, RPB9, RPC10, RPO21,
RPO26, RPT6, RSC58, RSC8, RTT102, SBA1, SEC65, SIN4, SNF12, SNF2, SNF5, SNF6, SOH1, SPT15, SRB2, SRB4, SRB5, SRB6, SRB7, SRB8, SRP72, SSA3, SSB1, SSN2, SSN3,
SSU72, SWI1, SWI3, SWI5, SWP82, TAF14, TFB4, TFG1, TFG2, YAP1
